Relations of Homo sapiens IRF5 in curated interaction databases, through Pathway Commons

IRF5 interacts with ALPI (BioGRID) [PMID 19786094]; ANKRD28 (IntAct/BioGRID) [PMID 35140242]; BIRC3 (BioGRID) [PMID 25565375]; CEP152 (IntAct/BioGRID) [PMID 21903422, 26638075, 35140242]; CHUK (BioGRID) [PMID 19786094]; CIT (IntAct/BioGRID) [PMID 35140242]; COPS2 (BioGRID) [PMID 29339435]; COPS3 (BioGRID) [PMID 29339435]; COPS4 (BioGRID) [PMID 29339435]; COPS5 (BioGRID) [PMID 29339435]; COPS6 (BioGRID) [PMID 29339435]; COPS7A (BioGRID) [PMID 29339435]; COPS8 (BioGRID) [PMID 29339435]; CREBBP (IntAct/DIP/BioGRID) [PMID 18836453, 20935208]; EP300 (BioGRID) [PMID 20935208]; FLOT2 (IntAct/BioGRID) [PMID 35140242]; GPS1 (IntAct/BioGRID) [PMID 21903422, 29339435]; GRB2 (IntAct/BioGRID) [PMID 21903422]; GTPBP1 (IntAct/BioGRID) [PMID 21903422]; GTPBP2 (IntAct/BioGRID) [PMID 21903422]; HDAC1 (BioGRID) [PMID 20935208]; HIVEP1 (IntAct/BioGRID) [PMID 21903422]; IKBKE (HPRD) [PMID 15695821]; IRF3 (BioGRID/HPRD) [PMID 11303025]; IRF6 (IntAct/BioGRID) [PMID 21903422].
IRF5 interacts with KAT2B (BioGRID) [PMID 20935208]; MAVS (IntAct/BioGRID) [PMID 21903422]; MYD88 (BioGRID/HPRD) [PMID 15665823]; NCOR1 (BioGRID) [PMID 20935208]; NCOR2 (BioGRID) [PMID 20935208]; OGA (BioGRID) [PMID 32494619]; OGT (BioGRID) [PMID 32494619]; PACSIN2 (IntAct/BioGRID) [PMID 35140242]; PELI1 (BioGRID) [PMID 28746869]; PPIB (IntAct/BioGRID) [PMID 30021884]; PPM1G (IntAct/BioGRID) [PMID 21903422]; PPP6R1 (IntAct/BioGRID) [PMID 35140242]; PPP6R3 (IntAct/BioGRID) [PMID 35140242]; PSMB7 (IntAct/BioGRID) [PMID 35140242]; RELA (IntAct) [PMID 20237317]; RGS3 (IntAct/BioGRID) [PMID 21903422]; SGTA (IntAct/BioGRID) [PMID 21988832]; SIN3A (BioGRID) [PMID 20935208]; SLC15A4 (IntAct) [PMID 32433612]; TBK1 (HPRD) [PMID 15695821]; TOP3B (BioGRID) [PMID 35748872]; TRAF6 (BioGRID/HPRD) [PMID 15665823, 32494619]; TRIM15 (IntAct/BioGRID) [PMID 20211142]; TRIM21 (BioGRID) [PMID 25084355]; WASHC2A (IntAct/BioGRID) [PMID 35140242].
IRF5 interacts with XPO1 (HPRD) [PMID 15556946].